GO term: peptide:proton symporter activity
Species: Danio rerio
Database: Gene Ontology annotations
Description: Enables the transfer of a solute or solutes from one side of a membrane to the other according to the reaction: peptide(out) + H+(out) = peptide(in) + H+(in), up its concentration gradient. The transporter binds the solute and undergoes a series of conformational changes. Transport works equally well in either direction and is driven by hydrogen ion movement.
Identifier: GO:0015333
Synonyms: peptide:hydrogen symporter activity
Parent terms: is a solute:proton symporter activity; is a peptide transmembrane transporter activity
Aspect: molecular function
Evidence codes: ISS sequence or structural similarity

Genes annotated directly (1):
- slc15a2 (solute carrier family 15 member 2): enables, ISS
